cilomilast
Homo sapiens, Probes & Drugs

Targets (9):
- PDE4B (phosphodiesterase 4B): biochemical pActivity 7.6
- PDE8A (phosphodiesterase 8A): biochemical pActivity 5.15
- PDE1B (phosphodiesterase 1B): biochemical pActivity 4.06
- PDE5A (phosphodiesterase 5A): biochemical pActivity 4.28
- PDE3B (phosphodiesterase 3B): biochemical pActivity 4.06
- PDE7B (phosphodiesterase 7B): biochemical pActivity 4.36
- PDE11A (phosphodiesterase 11A): biochemical pActivity 4.68
- PDE4D (phosphodiesterase 4D): biochemical pActivity 7.96
- PDE10A (phosphodiesterase 10A): biochemical pActivity 4.14
